GO term: TRAIL-activated apoptotic signaling pathway
Species: Homo sapiens
Database: Gene Ontology annotations
Description: An extrinsic apoptotic signaling pathway initiated by the binding of the ligand TRAIL (tumor necrosis factor-related apoptosis-inducing ligand) to a death receptor on the cell surface.
Identifier: GO:0036462
Synonyms: TRAIL-activated extrinsic apoptotic signaling pathway; TRAIL-induced apoptotic signaling pathway; tumor necrosis factor-related apoptosis-inducing ligand apoptotic signaling pathway
Parent terms: is a extrinsic apoptotic signaling pathway via death domain receptors
Aspect: biological process
Evidence codes: IBA biological aspect of ancestor; IDA direct assay; IEA electronic annotation; IMP mutant phenotype

Genes annotated directly (9):
- PRNP (prion protein (Kanno blood group)): involved in, IEA
- ZDHHC3 (zDHHC palmitoyltransferase 3): involved in, IMP PMID:22240897
- TNFRSF10A (TNF receptor superfamily member 10a): involved in, IMP PMID:19090789; IDA PMID:21785459; IDA PMID:9430228; IBA; 1 more
- FADD (Fas associated via death domain): involved in, IDA PMID:21785459
- TRADD (TNFRSF1A associated via death domain): involved in, IDA PMID:9430228
- TNFRSF10B (TNF receptor superfamily member 10b): involved in, IMP PMID:10862756; IDA PMID:21785459; IBA; IEA
- CASP8 (caspase 8): involved in, IDA PMID:21785459
- TNFSF10 (TNF superfamily member 10): involved in, IDA PMID:9485194
- SPI1 (Spi-1 proto-oncogene): acts upstream of positive effect, IMP (part of defense response to tumor cell) PMID:28362429
